Set: Hand Clenching
Species: Homo sapiens
Database: Harmonizome dataset DisGeNET Gene-Phenotype Associations
Description: An abnormal hand posture in which the hands are clenched to fists. All digits held completely flexed at the metacarpophalangeal and interphalangeal joints. (Human Phenotype Ontology, HP_0001188)
Link: https://www.disgenet.org/browser/0/1/0/C0239815
Set type: phenotype
Association: gene-phenotype associations curated from genetic association studies
Measurement: genetic association by data aggregation from genome-wide association and other genetic association studies

Genes (26):
CACNA1C, FLNB, MAPT, ATP6V1E1, KCNA1, CDK13, DST, GLE1, TBR1, BLTP1, CNTNAP1, NEB, WDR73, AFG2A, SEPSECS, L1CAM, GTPBP2, SMG9, PIGQ, TPM2, MOGS, TGFBR2, BICD2, CDK5, SLC6A9,
MAGEL2
